GO term: collecting duct development
Species: Mus musculus
Database: Gene Ontology annotations
Description: The process whose specific outcome is the progression of a collecting duct over time, from its formation to the mature structure. The collecting duct responds to vasopressin and aldosterone to regulate water, electrolyte and acid-base balance. It is the final common path through which urine flows before entering the ureter and then emptying into the bladder.
Identifier: GO:0072044
Parent terms: is a tube development; is a animal gross anatomical part developmental process; part of kidney development
Child terms with annotated genes: outer medullary collecting duct development (1); inner medullary collecting duct development (2); metanephric collecting duct development (10)
Aspect: biological process
Evidence codes: IEP expression pattern; IMP mutant phenotype

Genes annotated directly (5):
- Notch1 (notch 1): involved in, IEP PMID:15821257
- Spp1 (secreted phosphoprotein 1): acts upstream of or within, IMP PMID:17898038
- Tfap2b (transcription factor AP-2 beta): involved in, IMP PMID:12695560
- Umod (uromodulin): acts upstream of or within, IMP PMID:17898038
- Wnt9b (WNT family member 9B): acts upstream of or within, IMP PMID:16054034

Further genes annotated to more specific terms (11):
Wnt7b, Shh, Akr1b1, Pax8, Dact2, Pkd1, Dlg5, Aqp2, Ptch1, Calb1, Pax2
